# phosphate transmembrane transporter activity

Organism: Saccharomyces cerevisiae S288C
Source: Gene Ontology annotations
Aspect: molecular function
Evidence codes: IBA biological aspect of ancestor; IDA direct assay; IEA electronic annotation; IGI genetic interaction; IMP mutant phenotype

Enables the transfer of phosphate ions from one side of a membrane to the other, up its concentration gradient. The transporter binds the solute and undergoes a series of conformational changes. Transport works equally well in either direction and is driven by a chemiosmotic source of energy. Secondary active transporters include symporters and antiporters.

Genes annotated directly (8):
- MIR1 (Mir1p): enables, IDA PMID:9099701; IEA; IBA
- PHO84 (phosphate transporter PHO84): enables, IMP PMID:2038328; IDA PMID:7851439; IEA
- PHO87 (SPX domain-containing inorganic phosphate transporter): enables, IGI with PHO90 PMID:11779791; IGI with PHO84 PMID:11779791; IGI with PHO91 PMID:11779791; IBA
- PHO89 (Pho89p): enables, IEA
- PHO90 (SPX domain-containing inorganic phosphate transporter): enables, IGI with PHO87 PMID:11779791; IGI with PHO84 PMID:11779791; IGI with PHO91 PMID:11779791; IMP PMID:12581367; 1 more
- PHO91 (Pho91p): enables, IGI with PHO87 PMID:11779791; IGI with PHO90 PMID:11779791; IGI with PHO84 PMID:11779791; IMP PMID:12581367; 1 more
- PIC2 (Cu/Pi carrier): enables, IDA PMID:14756774; IEA; IBA
- SYG1 (Syg1p): enables, IBA

Identifier: GO:0005315
Synonyms: inorganic phosphate transmembrane transporter activity
Parent terms: is a secondary active transmembrane transporter activity
Child terms with annotated genes: sodium:phosphate symporter activity (1)
